SMAD5 (SMAD family member 5) (part 1 of 4)
Homo sapiens, GTRD 20.06

Method: at least one ChIP-seq meta-cluster of the factor in the promoter, -1000 to +100 bp from the transcription start site

Bound genes (11966):
PRPF31, BPTF, NPC2, SLC52A2, MTMR12, CD74, RMC1, CHCHD10, YRDC, TRIM59, FCSK, RNU6-237P, AL049780.2, RNU6-1276P, CHUK, RNVU1-27, GALNT2, PSKH1, CEMIP2, TMEM9B, MCPH1-DT, ENSG00000256742, VIPAS39, RAB4B, CCNE1,
NQO2-AS1, MAGI1, C6orf120, RNU2-63P, FKBPL, GGPS1, ADPRH, GBA1LP, FOXP4, CATSPER2P1, DOK3, ANKRD17, SMYD3, GPSM3, MCM10, ENSG00000267858, OIP5-AS1, HS3ST3B1, RBM34, NBPF12, PROSER2, ZNF195, GTF2E2, ARFGEF1-DT, COA6,
KIDINS220, WDR5B, TSPAN3, SLC39A6, DLGAP1-AS6, VMAC, ENSG00000177337, POLR3C, MIR4425, ELAC1, GLB1, RTN4, NCAPH2, MAPK6, KRABD2, CHMP6, PTPN23, ENSG00000268061, SNAPC4, DNASE1, ATP13A3, ATG14, IL17RA, TRPV3, VRTN,
EDNRA, ARHGEF1, YLPM1, E2F1, NTMT1, RPL21, MPST, PRRC2C, JMJD7-PLA2G4B, TEC, MED12, ST7-AS1, CPEB4, TASP1, ENSG00000280403, COQ9, HID1, MINDY2, MCM8-AS1, MCL1, GEN1, ATPSCKMT, NSMCE1-DT, ATP2B1, PPFIBP2,
HOOK2, ILF3-DT, NUP88, FBXW5, TMPOP2, DSC2, MTERF3, CDR2L, MIR4530, LINC01446, UBE2J2, SNAPIN, NAPB, ABRAXAS1, CTF1, C19orf25, DNAH14, SLC35B1, GTPBP2, ATP5MJ, AC008735.1, ENSG00000249085, GABBR2, C12orf60, DZIP3,
ATP6V1G2-DDX39B, PTPDC1, ELP4, PTPN12, RNU6-993P, TRIM38, MAP3K14, EIF2B3, PSMB9, KRR1, CLUH, PHTF2, ENSG00000234629, STKLD1, LRRC61, ENSG00000215158, TNFRSF12A, LINC01962, PNRC1, ENSG00000170919, FRYL, MROH8, TRPM4, SERTAD3-AS1, RUFY1,
ZNF311, BCAR3, ENSG00000259066, ZYX, XBP1, ZNF675, SUMF2, KDELR2, ANKRD36C, TM2D1, ISYNA1, SYT7, COX16, DONSON, RPP38-DT, ZNF614, GOT1-DT, ZNF546, LITATS1, MEX3A, BMI1, AC012313.7, AHR, TNK2, ARPC3,
LOC124907880, AC011466.1, UCHL3, NUDCD3, FTL, NRP2, NECTIN2, LINC00879, EXOSC5, YTHDF2, DDX49, ENSG00000255992, IFNGR1, AKR1D1, DEFB133, HOXC9, BCAT2, ENSG00000249345, TATDN3, PPTC7, BLTP3A, C3, SOWAHC, FAN1, LONP1,
LPCAT2, CAST, ENSG00000260526, RBBP8, POLE, ENSG00000236216, WASL, PHRF1, TBX18, LBR, HACD2, MARK4, NCSTN, CCDC148, MIR181A2HG, AL359636.1, RFC3, RLIM, FAM131A, RFT1, PUDP, ZNF680, COG3, EAF1, CLK3,
EXOC3, ICAM5, HMGN5, CDC26, S100A1, CCDC152, DEDD, ZHX1, ENSG00000223546, RHOH, AC007513.1, BBOF1, ENSG00000261553, ZBED5, AC012615.1, PLAU, ENSG00000228791, CAND1, EIF3L, FEN1, BX284668.6, SHARPIN, TRIM11, CTSB, GUSBP11,
UBE2Q2, REPS1, GATAD2A, MIR5695, HELB, CNPY2, KBTBD6-DT, PNMT, UQCRQ, PRKN, LOC105371734, VPS29, PGP, UTP15, MRPS21, AL357314.1, ENSG00000229666, ENSG00000272645, SART1, NHLRC2, SERTAD3, RHOB, STRA6, ZNF629, TSPOAP1-AS1,
EDRF1, IRAG2, TMEM44, ID2-AS1, SLC30A7, TMEM63B, ATP2A2, LOC105371083, PASK, C1orf53, HCFC2, MAK16, AHSA2P, CDKAL1, ETS1, MYH10, GRK3-AS1, TMEM14C, VEGFA, VAMP1, AC007637.1, TRIM16, DUT, CNGA1, ZNF445,
EIF2A, CSNK1E, ZNF644, TCF19, SUGT1P4-STRA6LP-CCDC180, CCT6B, C22orf46P, EXOSC6, TMEM186, GTF2A2, INPP5E, ATP7A, NAMPT-AS1, CDC20-DT, RSPH3, PPARD, AL139099.4, TM2D2, TMEM105, ENSG00000257839, TMEM183A, R3HDM4, GAPDH, DCLRE1A, TLR5,
PRKAB1-AS1, CCDC78, SRRT, ZC2HC1C, DNAJC28, NCOR2, RIC8B, MYO18A, ZNF786, RAD51D, BEND6, MIX23, ERBIN, MRPL3, FAM81A, AC026803.2, MAD1L1, RASSF4, HSPE1, IDH1-AS1, CENPE, VRK3, TMBIM6, SLX4IP, EEF1G,
DOP1B, ZNF322, IPPK, SPON2, MON1B, LINC02815, AC084082.1, PPP2R5C, PPM1H, AOPEP, C10orf88, BABAM1, DNAJC7, ENSG00000196096, LINC00471, EIF4A1, TMEM9, WDR54, ENSG00000215838, XRCC2, VPS26C, KDM4D, ZPR1, CDK9, SREK1IP1,
ANKRD13A, RPS6KB1, RELL2, TNFRSF1B, ENTPD7, FERMT3, RAD51C, FEM1B, ZC3H18, CTU2, RUVBL1, TP53TG5, POLR2G, ARHGAP21, PRRC2B, TBC1D13, AP001267.1, SAT1, CHAC2, SLC5A6, RXYLT1, ENSG00000223716, AC243960.1, CTCF, ZNF503-AS2,
PNRC2, CANT1, EXO5, DAB2, DHCR7, DDHD1-DT, DNMT3B, SVBP, SNX14, ENSG00000260000, ANKRD23, PPP5D1P, LINC00652, ENSG00000255234, MINDY3, CDK5RAP3, TPM3P9, ENC1, TAPT1-AS1, ACTB, SLC16A3, B3GALT1-AS1, AC016738.1, LOC105370532, CFAP58,
DRD2, MED17, PGD, KLHL21, RAD51, SNF8, RARS1, R3HDM2, LOC100289230, ZNF761, SLC16A5, CRBN, GBA1, ARID2, RABEPK, HSP90B1, EME1, NARF-AS2, ANAPC1, ENSG00000274798, CPNE1, BUD31, ZBTB44, C8orf44, HAGHL,
MRPS18B, SNORA71A, AC114271.1, ENSG00000239523, ARL1, KIF20A, MICOS10-DT, DDX18, MDFIC, SLC16A13, FIS1, RNF166, AREL1, ICE2, H3C10, CYTH2, ERCC5, NRIP3-DT, SDHA, DERL2, CEP70, STXBP3, AHCYL1, SMARCA4, UBAC1,
PTS, BCL2L11, MRPS22, SCYL3, P4HA2-AS1, SKP2, U2AF1L4, COPS9, RPS6KL1, PHC2, OSGEPL1, VTRNA1-2, AL138831.2, ANKRD50, ENSG00000226756, SPTBN4, EMSY, TENT5C-DT, ENSG00000248101, NUB1, DENND5A, UCP2, VEZT, HSPBP1, SH3BGRL3,
DCTPP1, LEKR1, DHX8, GSK3B-DT, GTF3C3, VPS35, ENSG00000233509, DGAT2-DT, ITK, PLIN2, ORC2, SNORD18A, KLHL28, FBXL12, OSCAR, CCT6P3, CTNNA1-AS1, KLF4, MIR191, ENSG00000111850, WBP4, PSMC2, SUMO3, SF3B4, AP001412.1,
ALAD, MACROH2A1, CD47, NAA60, PKMYT1, PAPSS1, AP2S1, ENSG00000263620, LOC105372705, KAZALD1-DT, ENSG00000178882, POLG, RGS20, TSEN34, ITGB5, AP1S2, NFYB, STK11, MSRB2, SLC3A2, PTGS2, POU6F1, PSMD7-DT, HAND2-AS1, SFT2D3,
MARCKS, AARSD1, TEAD4, CYBA, BTG3-AS1, CWC22, WASL-DT, RASA3, NSUN5, ENSG00000251026, MTRF1L, RNASEL, MYO18B, TBX6, OXCT1, ATL2, SBF2, JRK, BLOC1S5-TXNDC5, RNF207, ENSG00000226553, YIPF5, FBXL9P, RNVU1-7, NKILA,
WRNIP1, ERMARD, TJP2, RF02164, MRPL57, SLC1A4, DDIAS, PRKDC, FAM107B, HJURP, MORF4L1, AC015802.4, AC015631.1, AC005920.1, PGAP4, DCAKD, EXOSC1, MRPL19, SRM, SNORD104, NAGA, JTB, TTF2, DAZAP1, ABCB8,
SNRPA, IGHD5-12, SSC4D, LINC01258, CAMKK2, ENSG00000265818, NDRG1, MED28, ZBTB7A, LOC124904522, DCUN1D5, ENSG00000124224, ERO1B, RBM26-AS1, CTNNBL1, DOCK2, TXNL4A, GNPNAT1, ANXA2, RPGRIP1L, ENSG00000228917, CTSL, CDCA7, ENSG00000272980, SERINC3,
UBR4, AP4B1, PEX2, FHL2, RC3H1, ENSG00000259687, ENSG00000249209, ENSG00000267581, CFH, MED24, UBALD2, RDM1, COPA, HMBS, PIP4K2C, CENPH, DHX29, AHCY, NUDT16-DT, ENSG00000223734, C17orf67, ZBTB48, H4C1, MAGT1, ARIH2,
LONRF1, PLSCR2, GLI4, ZNF248, THAP12, ZNF8, EIF4G3, N4BP2L1, CCNB1IP1, SGO2, ETS2, MIR3667HG, SMG1P1, MAP2K1, ASXL1, ENSG00000270419, QSER1, ZNF236, SPIB, NISCH, H2BC15, WBP2NL, RAB10, METTL25, ZNF776,
SZRD1, INO80E, AC006449.6, RPL13A, LPCAT1, XYLB, PKIB, CCDC186, RPA3, ERH, HADHB, GPR199P, SULT6B1, CRKL, OSBPL7, JMJD8, AC001226.1, TXNDC15, SSR4P1, TMED3, DTD1, CYB5A, RNF24, AIRIM, ZNF396,
ZNF444, ALDH3A2, EIF2AK4, ZNF585B, EXOSC10, NUP62, ZNF143-AS1, SF3B3, DTHD1, ENSG00000267385, ZNF106, VAC14, FJX1, SPSB3, SAP30-DT, RNF217, PWWP2A, HNRNPK, RTF1, ENSG00000231802, ADPRS, PTPN18, NDUFB5, WRN, ZNF839,
KIF18A, MST1L, TSNAXIP1, SORT1, ENSG00000236514, COIL, TCIRG1, ACSM3, ANAPC11, WDR43, CENPBD1P, SLC25A51, GLYR1, CCDC7, ENSG00000272853, PIAS2, ENSG00000280333, ERI2, PPIF, MFSD8, SNORD26, CLDN6, MIMS2, ADAP1, RN7SL525P,
UBE2L3, ECD, ULK1, BUB1B, PLEKHM1P1, ARRDC2, C22orf39, ST3GAL3, ARF6, SKI, LINC01679, UNC45A, SPTSSA, MIR6853, NDUFV1, ZNF10, MIR378A, NMT1, ENSG00000249673, RNA5SP146, BRF1, TWF2, MIR4795, ETNK1-DT, ENSG00000115239,
UBL7-DT, KIFAP3, UBOX5, HECTD3, TYW2, ENSG00000260657, HOXB9, AC106028.2, ABCA7, PALM2AKAP2, ZFYVE19, ENSG00000279212, ENSG00000233098, TOMM70, PLEKHA8, AL359710.1, TMEM129, UQCRB, CFAP68, TMEM30A-DT, LINC01347, NCAPG, ENSG00000263293, ENSG00000228043, ALKBH3,
DNAJC25-GNG10, SLC25A20, SPART-AS1, ENSG00000254483, RND1, TP53, ENSG00000224157, DGLUCY, ETFRF1, TXN, ELL, ENSG00000271099, KRCC1, MAP3K7, SOCS5, RABL3, ZNF747, IGFBP6, ENSG00000280161, ANKRD24, CD19, LIG1, LINC01703, POLE2, HIF1A,
RHCE, H4C8, RPL7, FAM120A, PABPC4, METTL9, ATP11B, WDR53, H2AJ, CCDC24, ENSG00000200084, PPP1R3C, AL135818.2, ANTKMT, ZNF391, DCTN3, ECHDC3, MIR4710, ERN1, QSOX1, CREB3, NOXO1, ZNF91, EMC9, MTHFR,
ENSG00000260537, ENSG00000254119, ZNF529-AS1, PDPR, SLC25A1, GAS5, H2AC12, DDHD1, STAG1-DT, HEXIM1, CDHR2, SLC39A10, CCDC38, LINC03126, RNF214, SGTB, RPLP2, DDIT3, EIF2D, NUMA1, ZNF561-AS1, SKAP2, HAS2-AS1, SNORD65, POFUT4,
THY1, RPRD1A, GGA2, RAD52, TMEM248, AC015871.4, NIP7, CFL1P1, LOC107985532, TMEM147-AS1, CEP78, ARPC4, PDLIM5, LINC02613, LY6E, SMG7, PPP1R21, ITFG2-AS1, UBE2I, SCARNA2, GFPT1, BHLHE40, RERE, ENSG00000240875, ZNF433,
FLNA, CD40, ABL2, TIPRL, RNF40, PORCN, PLD3, TGS1, MANSC1, PRMT7, STMN1, MICA, PCNT, UBE2T, ARL13B, DFFA, TARS1, ENSG00000247317, MECR, C19orf44, MFSD2A, DNAJB9, AC004156.1, NDUFB8P2, WNK1,
CCDC144NL, ENSG00000258017, GUSBP2, PCYT1A, NEK8, SLC29A2, LYPLA1, GPR156, LRR1, ERMAP, OGFOD2, ZNF526, PIEZO2, PACC1, MIR17HG, SNORA4, TLE3, C16orf95-DT, ENSG00000224467, ADAT3, AL023806.1, ZNF425, RAD50, SPRY4, FBXO34-AS1,
HEMK1, ZFP91, ENSG00000279752, ENSG00000279901, MYL12A, ZFAND1, FRS2, KCNH5, ELMOD2, NR4A2, TRMT10A, METTL1, MYCBP, TRAK1, F11R, ZNF596, PLSCR1, PTGES3L-AARSD1, MRPL20-AS1, PPFIA3, AC009118.2, ACTR8, BATF, KRTAP2-4, H4C6,
METAP2, CCNB1, INTS2, AL162311.3, HIST2H2AA3, COPB2, PDE4C, RBL2, ENSG00000229931, MED14, PDE4D, TFR2, CEP63, EIF4A2, ZNF562, UBALD1, CLASP2, MNX1, RBIS, ZMYND19, KHDRBS1, MTFR1L, TRIP13, KXD1, ENSG00000236519,
STXBP2, CCDC32, SUPT16H, TMEM147, LINC03011, NBEAL1, PLEKHJ1, CD69, RFXANK, AC022613.2, PPRC1, TCHP, ZNF595, NME7, H3C7, MYB, AL161756.1, AC005520.5, TCF12, CNNM3, ENSG00000064489, AC114489.1, RIC1, TRAJ27, ACAD8,
AGA, HYOU1, HLTF-AS1, DNAJB5, ENSG00000273155, ARMC7, ATP6V1G2, ZNF232, ATR, LEMD1, ZBTB25, ADAM15, ENSG00000275674, POLR2H, IL23R, LINC02709, MED29, NAXD, BMP2K, ZNF623, PRKX, MKLN1, ARMC5, ZNF460, VPS25,
PROS1, TIMM29, NQO2, KCNN3, KCTD16, SMARCB1, ACAP3, ENSG00000234026, DHX36, CSTBP1, SLC25A5, USP45, RPS3, MIDN, ZNF257, EIF2S3, GMFG, TPD52L2, USP46, RECQL, HMGB1, ITPRIP, HYCC1, RNFT1-DT, H2BC18,
ZNF746, DDX19B, CFAP161, MEF2A, DENND4B, PHIP, NDUFAF6, SNAPC5, MRPL32, SH3BP5L, UBTF, MAPK13, IQCE, ENSG00000269968, STOML1, SLC38A9, ENTPD3-AS1, CPPED1, ENGASE, ZNF225, ORAI1, YBEY, VAPA, HDAC3, ENSG00000260735,
TRAPPC10, AP004609.1, EFCAB10, FHOD1, RBKS, AC007881.3, SRI, NAB2, ENSG00000229539, SYNC, MBTD1, ZNF280C, SPMIP8, SAMD10, ENSG00000205464, SS18L1, LINC02683, ERG28, HPRT1, ENSG00000282870, SLC19A2, RAP2A, MPHOSPH10, EML1, AC092468.1,
REPIN1, RAB28, STIM2-AS1, PSMB4, ZKSCAN1, ENSG00000280331, UGT8, ZC3H10, AC135178.4, PCIF1, RABEP2, CCDC30, PPP1R12A, ENSG00000279446, DALRD3, ENSG00000235924, EXTL2, SNHG17, ZNF544, HLA-DRB1, PITPNB, TOLLIP, ENSG00000254518, AC133552.5, TEF,
COX8A, SGMS2, AIG1, ENSG00000249240, ENSG00000262583, MYL6, SACK1D, PPWD1, KCTD9, TMEM123, SH2B2, ZNF557, PRXL2C, MAGEB1, RDX, ENSG00000233396, AC239868.3, CLIC1, C1R, RNF139-DT, MIDEAS, TMEM170A, C4orf46, LARGE1, CARMIL2,
ZNF235, NDUFS8, MTRF1, DIPK2A, LINC01547, MIR4999, TREM1, PARL, AC007384.1, NEK9, ENSG00000260992, IMMP2L, MYO9B, VAMP4, ZNF121, AL442128.2, PARP4, WDTC1, USP2, NR2C2, CD2AP, PHLPP1, CENPN, RPS7, PTK2,
LTBR, LTBP3, GCH1, YIPF4, RCN2, RPSAP31, ANKRD10, GCHFR, TK1, FBXO28, MED13, ENSG00000225975, HPF1, AL022157.1, IRF2BPL, JADE2, EIF2B1, RASGEF1A, SLC12A9, CLN8, TMEM179B, AMOTL2, ADH5, TANC1, STAG1,
RPL35, LAMTOR5, ENSG00000272145, ASF1B, CTNNA1, FAAP20, UQCC1, AK3, ENSG00000276784, RBM5, GNG4, YME1L1, NAIF1, OTULIN, C2orf68, TLCD3B, CR1L, PPOX, LOC102723701, DENND10, COMMD9, LMNTD2, EDEM3, ZWILCH, KNL1,
PTGES3L, LTN1, CD53, TSNAX-DT, DMTF1-AS1, STAMBP, LEMD3, MSH4, CAMSAP2, ACAA2, LINC00467, WFDC3, ZNF23, ARID5A, LOC105372988, CFAP418-AS1, SEC22C, MICOS10, ENSG00000105793, ENSG00000271335, PSMG3-AS1, TCEA2, CCNT2, PLPP4, ITGAV,
ENSG00000223635, MIR4733, ATP2A3, STC2, ENSG00000245468, LOC105375523, DCAF1, NUTM2A-AS1, PLOD1, RAB2B, SPMIP4, H2AZ1, NOA1, SNORD54, PSMC1, CCN1, SNHG16, MRPL9, MMP11, TMEM35B, GPATCH8, VWA1, U2SURP-AS1, TMEM168, FLYWCH2,
SNORA50C, TAF1A-AS1, PGAP2, AP000350.5, ENSG00000260156, RPL3, ATOSA, EPHX2, RPS12, ZNF407-AS1, CCNC, RBM28, LHPP, RPS5, NOM1, C9, RNF38, MRPS15, MRPS26, MTHFD1L, H2BC10, AC135048.3, IRX5, ZNRD2, P4HA1,
STK17A, PTPN23-DT, TMEM232, SMIM30, IL21R, HPCAL1, SCO2, MAP7D1, C19orf81, IRF4, PPP2R1A, RIC8A, SERPINF1, CLCN6, TKT, Z93930.2, MALAT1, STIM1, ZNFX1, XPC, PTGR3, ENSG00000273004, TMEM14A, KLHL20, SPAST,
TM2D3, ZNF30, DCUN1D4, RNF169, APEH, RCOR3, KIAA0753, SRPK1, RN7SL473P, YPEL5, SLC43A3, THUMPD2, TAF15, INO80B-WBP1, AC064836.3, ZBTB4, PHF7, ZNF326, CCNE2, ENSG00000237021, CDC25A, TIPE3, B9D1, RPS27, HSBP1,
ENSG00000256206, PSME3, APLP2, TMTC4, MIR4769, SCAMP2, BLVRA, XAB2, ABHD16A, ZFP64, MLST8, ENSG00000238287, ENSG00000240050, PLAG1, RNASEH1-DT, ATPAF2, DBP, REST, ISCA1, HASPIN, DHTKD1, MYH9-DT, GSKIP, CNTROB, RASA1,
DDX42, KCNC3, CCDC107, THG1L, POLRMT, RBM7, SF3B1, EEF1B2, TMCC1-DT, MIR762HG, MARVELD1, CCDC124, BAZ1A, MED8, CDAN1, KMT5B, FLJ13224, TSC22D2, MRPL22, ZNF304, TPI1, TMEM250, SPC25, LGMN, PRKAA1,
KAT2B, ESCO1, ZCCHC2, RAB1B, FAM185A, KCTD15, TANGO2, ZFHX3-AS1, RPL37A-DT, CNDP2, ABHD13, DOCK4, ENSG00000260274, BARD1, LIMA1, ABL1, PIK3R3, NPC1, RRAS, FOS, PDIA6, ENSG00000255663, SPOUT1, STAM-DT, STK4,
ARHGDIB, RANBP10, FADS2, AC063976.1, DCBLD2, ADPGK, AC145285.6, CHD9, SKIC2, ENSG00000253701, GPN1, PIK3CA, WRAP73, LLPH-DT, KAT5, PTGES2, CEP85, KDELR1, SLC7A8, GTF2F2, ZNF664, POM121C, ROCK2, PEX1, BARHL1,
EIF5A2, LOC107985020, ZBTB33, ENSG00000280987, CFAP263, NFX1, PTPMT1, ATF2, BACC1, ACTBL2, ENSG00000272752, SPRY2, SNORD36C, ENOSF1, ABTB2, AMZ2, LOC107984643, TUBB3, ATAT1, TRABD, BMERB1, ENSG00000279257, KLHL7, ENSG00000176912, ELOB,
RNU12, AP000936.1, LIN7B, GOLPH3, SLC50A1, STX1B, IER2, HNRNPH2, FGFR3, DHRS12, TUBGCP5, VPS13D, HNRNPDL, GTF2H1, ABCF2, NAF1, PTCD1, SLC25A3, TRDMT1, CACTIN, CSNK1G2, RNPEPL1, ENSG00000231770, PRPF19, ANKRD26,
STK38, MIR4449, GTF3C5, TMEM18, PIP4P2, OTX1, CLIP1, SRSF2, HNRNPH3, ENSG00000267990, CCNYL1, RNU6-781P, KPNB1, TSC1, ZDHHC7, NUFIP1, LINC02611, FHIP1B, ENSG00000262304, RAB11FIP1, RPUSD4, SPATA33, FCHO2, LOC105377543, NUP62CL,
ARL10, RAN, KCMF1, ENSG00000230021, LBH, INIP, PCNP, KLF16, ENSG00000130703, TMEM144, MRS2, WASHC3, SRBD1, H2BC4, HRCT1, INO80, RUBCN, AC092117.1, ITFG2, RNF220, TRIM65, GLMP, ABTB1, CCT5, ATP5F1B,
MRPL2, RNA5SP21, GAA, ENSG00000196295, GPAT3, NCBP3, ST20-MTHFS, LOC124902280, MPC2, EIF3M, MIR3678, ENSG00000279161, IDI1, CREB3L1, ARL6IP6, MCM9, SLC71A2, SRP72, DTL, DPM1, CLASRP, EXOC2, COMMD6, NSMF, ENSG00000196605,
FCGR2A, RPS9, ZNF699, LYSMD3, PRR3, TMLHE, INTS14, PNOC, AC006058.3, ZNF708, LIMK1, RAP2C, ENSG00000267282, ENSG00000268858, TRIM25, PCDH12, CAPRIN2, AC087289.2, TEAD2, PPP6R3, ENSG00000281741, FUBP1, AP5B1, GNG2, HPDL,
PLEC, STX18, PRMT2IP, ZBED11, GATA6, AC069213.1, ENSG00000266673, CYRIB, ABCA5, ZNF638, PRPSAP2, C2orf69, BLOC1S1, ZAR1L, PADI2, RPL14, LINC01431, BCKDHA, TRIM32, TARBP2, GPR132, RBM38, RPUSD3, UTP18, CKLF-CMTM1,
EIF2AK3-DT, SNHG1, HMG20B, C1orf159, UROS, ENSG00000258704, BEX4, AC100778.3, LINC02363, ENSG00000259867, RBBP5, COG6, ACKR2, HERC4, SLC12A8, ENSG00000166272, ENSG00000204685, DBN1, RWDD2B, SAFB, GPRC5C, USP42, LINC01844, TRIM56, DSCR8,
FN3KRP, SLC38A4-AS1, PHAX, MARCHF6, RPRD2, OSBP2, MEIS1, DTYMK, PTRH1, HCG27, TAX1BP3, TBC1D19, CTH, CNRIP1, CDK16, HMGN3, PPM1K, ZKSCAN8, ZNF510, TMED2, ZSWIM3, SERP1, MZT1, LINC01194, LMBR1,
PRRC1, UBE2Q2P7, EIF1, IFITM1, VSIG10L, PABPC1, ACER3, ITGB1BP1, TUBA1A, CTPS2, PTPN11, PEX19, LPIN3, KLHDC2, VAPB, PRSS27, ENSG00000259560, ENSG00000258982, CRYAB, CKS1B, VPS13B, NFXL1, RPL35A, BORCS7, BX546450.1,
ZNF449, ZNF600, OFD1, INSIG2, MNT, BRMS1L, ATG4A, BLZF1, DHRS7, RCC1L, CISD2, ATG101, C10orf143, SCMH1-DT, ENSG00000266824, UBE4A, LDLR, BICRA, FKBP1A, ENSG00000270149, SDHAP3, SNHG31, RAI14, PRPSAP1, ENSG00000275359,
SLC35E2B, MRPL53, MIR6781, UPRT, OSBPL11, ZNF232-AS1, TMCO1, PDE7A, ZSWIM9, DDX5, SWT1, PFDN4, ZNF432, RBCK1, ILRUN, GCN1, ATP11A, ENSG00000225264, APBA3, CEP295, MGAT2, SBDSP1, IL12A-AS1, FIRRM, PELP1,
NEPRO-AS1, ZNF818P, AL451085.1, ENSG00000256825, SMAD3, SLC25A33, ZNF300P1, SPATA2, ABHD5, AL512604.3, CNPPD1, FUBP3, AC104506.1, FAM174C, ATP5PD, C1orf174, ANLN, STT3B, PIM2, TBCA, SLF1, MIR4727, GPATCH11, ZNF792, TRA2B,
ENSG00000226419, SH3BGR, COL12A1, PEF1, ENSG00000225760, HTATSF1, DYNLL1, UBE2F, IBA57, PUS7L, CLCN3, BTK, CSRNP2, RNF121, ZNF717, CHST3, WDR48, CCDC121, CLBA1, ENSG00000267360, GAR1, DHPS, NSMCE4A, ATG13, AAAS,
RTN3, ENSG00000228393, TAF13, CSTF3-DT, AC026770.1, CHMP4A, IGFLR1, DBNL, ENSG00000280571, SPECC1L-ADORA2A, ENSG00000250349, ENSG00000277444, ELP6, LINC02860, C11orf52, SPAG4, CTBS, POLR3GL, THOC2, GNL3L, LOC124900268, COPG1, ENSG00000258072, AC090607.5, ZC3HC1,
GLUD1, SEC61A2, AC002470.1, MOB3A, ENSG00000253702, MUTYH, EMC1, BLVRB, RAB3GAP1, MANBAL, RITA1, MON2, PPP1R3E, RND2, ADPRM, ZNF554, TENT4A, CBX8, IFT140, ARMC1, RNASEH1, MIR648, COX6C, WDR27, PCCB,
ENSG00000231584, AC099811.1, JAK2, ARIH1, EHHADH, AC132872.2, APBB3, TPGS1, IFT70B, UBE2N, NDUFAF8, MRPL21, RETSAT, ANO6, USP24, BRCA1, UTP6, CHEK2, TRPV2, ZNF503, FRMD8, ELF1, SDHD, ENSG00000264300, M6PR,
ENSG00000183308, DPY19L1, CNOT7, SRCAP, ZDHHC14, ZFP14, AC067750.1, ADO, PRPF38B, MPZL1, SLC39A11, NDUFA6-DT, ANKZF1, CYSTM1, EIF1AX, RGS9BP, IL27RA, TMEM222, EIF6, HMGB2, CHCHD3, PGM3, RPIA, ERC1, TSHZ1,
ENSG00000253981, SLC36A4, TRAPPC3, CTNNB1, LIPT2-AS1, TTK, LINC01970, COX5B, SRD5A3-AS1, ENSG00000233766, FNBP4, PSMA6, WWC2, LIG4, MUS81, ZBTB49, FHIP2B, NFATC2IP, ZNF182, ENSG00000213999, REXO1, CAPN10, TGM1, CXXC5, SEC24C,
RAB8B, RPA2, RPL32P3, AC090912.1, NUDT8, ENSG00000263884, TATDN2, PI4K2B, CPNE3, AP006621.4, AL158152.2, MRPL16, ZNF222, LGALS1, ENSG00000234350, GATA4, PSIP1, SNHG19, FAHD2B, HAUS4, TRNT1, RPAIN, ARL16, GPBP1L1, KLHL8,
MELTF, LINC01409, ITSN1, ST6GAL1, LRRC59, ZFP69B, RPL36AL, KLHDC3, UTP14A, PPM1B, GNL1, PPP1R26-AS1, HMGB3, RUNX2, MIR3189, ENSG00000232725, SH3GL1, TFPT, SP110, ESF1, ZNF813, AC120498.9, SEC23IP, CHCHD5, ENSG00000279744,
ENSG00000267519, ENSG00000226314, ENSG00000221990, MTR, MAML3, RNU5E-4P, FAHD2A, TRAF6, CR2, ANKMY2, CHKA, RASA2, TROAP, ENSG00000205534, TRADD, CCM2, TCTN1, AGPAT3, SRP14, POC5, AC018926.2, ENSG00000267422, TMEM11-DT, EMG1, MBD4,
CDK5RAP2, TP53BP2, RPL22, TNRC6B, LMNB1-DT, TPBG, TMEM80, SNCG, ENSG00000254536, CALR3, ATF6-DT, FKBP14, ORC4, RNU6ATAC32P, TTC32, REEP6, UBE2O, SLC31A1, ASIC3, FOXRED2, TMEM18-DT, IGHV3-21, CDC40, ENSG00000248161, CCT3,
TRMT112, HMOX2, RPL36A, ACAA1, SRSF3, CDK17, STXBP1, CRAT, XPO1, ENSG00000255198, TEAD3, BCL7A, ENSG00000258101, PRKAB1, ASPM, TBILA, INKA1, RPL38, ENSG00000272677, CBX3P2, ILF3, SYVN1, ENSG00000278451, FGF2, IFITM10,
ENSG00000277599, MTFMT, ENSG00000156273, CPT2, FKBP8, H3C13, GSPT2, CLSPN, ENSG00000233836, ENSG00000280182, MMS22L, AP000692.2, FAM111B, ZNF652-AS1, LMNB1, VKORC1L1, MYBBP1A, CS, LOC105374524, ANKRD36B, ITGB3BP, LINC01090, DEAF1, POP4, PIGZ,
ENSG00000215447, GPR107, NMT2, ENSG00000259053, FEM1A, BUB1, LYSMD1, NARF, ZBTB11-AS1, ABCA15P, NOL9, CYB5R4, AL035420.3, PRDX3, SMAD7, XKR9, PRKCI, SNORD14E, C15orf40, ENSG00000276302, GOSR1, SLC38A2, SRP54, AC007686.3, FADS1,
CD81-AS1, PYM1, FLAD1, ADRA1D, PPIA, ZNF695, CEP20, GPR180, MOSPD2, APPBP2, AMN1, ME1, NRSN2, HIGD2A, FBXL7, HIF1AN, RAMAC, ANAPC10, NIPAL1, PDXP, COMMD5, TMED8, LIAT1, TBCD, FANCE,
RNU1-5P, LPP, EZH2, PIEZO1, ATXN8OS, LTAP1, DIP2B, METTL14-DT, AC134772.1, KIAA1191, RGL1, F12, MEIS2, ASNSD1, VPS37A, ENSG00000267059, MAGOHB, NPHP3-AS1, ENSG00000227078, AP000769.2, RUSF1, MEGF8, POMT2, TLK1, MYCBP2,
TAFAZZIN, LOC105369167, PDHA1, MZB1, EI24, EML2-AS1, ORC6, ARL11, TTC28-AS1, DYM, C8orf33, CCDC116, NELFE, COPS2, ENSG00000236269, LSP1, CSPP1, NUDT12, MTERF2, NFE4, ENSG00000245904, SLC38A2-AS1, XRCC1, LINC02166, HMGN4,
CLIC4, MIR425, DCAF11, ENSG00000259349, CCR7, SLC9A8, RN7SKP175, INTS5, ALG2, NFATC1, MARCHF4, MVB12A, RPL34, RFX3, KIAA1143, SNHG21, ZRANB2, CAPZA2, AKT2, ZFP82, WNT3, LMO4, UBP1, SLC7A6, SPECC1L,
SLC25A42, LARP4, PGRMC1, C6orf62, MECOM, CRCP, STK24, ENSG00000235945, BCL6, GVINP1, EOGT, TCOF1, GFOD1, AK7, ZDHHC4, AC079949.1, ARMCX3, HARBI1, DAG1, TMEM253, TNIP2, AC073508.3, MIR130AHG, EIF3K, SCOC,
NAPSB, HMGCS1, AANAT, GALT, NAV2, NUTF2, CD63, PSMD3, CTNNAL1, MTREX, WDR44, SNORD95, PCLAF, VPS13C, MRPS24, TRCR1, KIAA0586, TTC5, H2AC8, ZNF337-AS1, BAAT, RNF213, HBA1, SBNO2, RNU2-17P,
ENSG00000225880, NUP155, TPK1, GTPBP8, RYK, TXNDC9, TEX30, FMNL3, MTX1, FAM3C, C19orf48P, ARL3, UBR7, TMEM38B, ENSG00000255568, CAMLG, ZNF665, TAF11, CNOT6L, ARHGEF19, JMJD4, AC139493.2, SLC26A2, SLC35D1, SERHL2,
USP9X, UBE3A, ABCC4, INTS8, C1QBP, ZNF134, PLCB3, USE1, SLC20A2, AL354919.2, MAST2, NOL6, SGPP1, ITGA5, ILKAP, LUCAT1, EMC8, RNF213-AS1, TMBIM4, CARNMT1, ZNF282, ENSG00000272662, MCM2, LINC01359, PPA2,
SYS1-DBNDD2, PNISR, BMP1, CD101-AS1, ATXN10, PANX2, MAPKAPK2, VPS13A, MOSPD3, PLEKHF1, MIF4GD, ATP1B1, TOMM40, ANKRD1, GFOD3P, USF1, AC131235.3, PAK1IP1, TUSC2, EPRS1, RNF185, GTF2IP12, PBRM1, DPM3, UNC119B,
LOXL3, ENSG00000283189, TUFT1, RIOK1, CSNK2A1, H2BC14, ZNF518A, PRKCQ, NCOA7, VHL, NOXA1, POLR2M, ANKRD17-DT, POU2AF1, NDRG3, BAZ1A-AS1, VAMP2, PCSK6-AS1, PLSCR3, URB2, FSD1, CD37, NPAS1, HSPA5-DT, TSNAX,
GATD3, TBC1D10B, ENSG00000255443, BMP2K-DT, POLA1, LEPROT, AF213884.3, AC010336.1, PCNA, ENSG00000280187, RPL18A, GYG1, NIT1, ENSG00000279605, LINC00641, RC3H2, LOC124902108, TRAPPC2B, SLC38A1, UPF3A, AC009309.1, UBTD1, SEMA6C, SRGN, OAT,
GSE1, JADE1, EPM2A-DT, ENSG00000256500, ANKFY1, GSTZ1, EAF2, BANF1, PDCL3, ENSG00000268643, CCT6P1, TTBK2, KPNA2, HAUS5, AC074011.1, OPA1, POLR2J4, NIBAN1, PGLS-DT, ARFIP2, RPL3L, ZNF316, KBTBD3, ACTN1, CFAP57,
STAP2, SBNO1, TSR2, HAUS3, NFIA, ENSG00000261575, ENSG00000283549, SETBP1, DDX39B-AS1, NFIL3, GPR63, WDR45B, NEAT1, HAVCR2, SNX30-DT, LOC101927702, LINC02541, AIFM1, RO60, LOC400622, GPX4, ALDH4A1, RAB11FIP3, GEMIN7, CGGBP1,
CFAP20DC, DEPDC1, HLA-DOA, ENSG00000250061, MRPS25, DDX24, ISCU, KLHL24, NDUFV1-DT, NKIRAS1, SLIRP-OT1, ATP6V0E1, STAG3L1, SNX8, HMX3, WHRN, LTBP1, GDPD1, ULK3, WDR6, LYN, RASL11B, SETD1B, MRPL17, ENSG00000278144,
ADGRL1-AS1, SLC25A28, FCRLA, CHAC1, MIR3199-2, KCNH2, DNPEP, AC008825.1, FOXL2, ZNF44, PID1, SUV39H1, ENSG00000262481, ENSG00000260806, TMEM127, ENDOG, LRP5L, KCTD11, MEF2C-AS1, SUCLA2, ENSG00000213160, DMAC2, C3orf62, PUSL1, ENSG00000228350,
SEMA4C, ZMYND8, ENSG00000261485, POLB, STX16-NPEPL1, CDKN1B, ENSG00000283352, EXOC1, FAM86B3P, AC020922.4, ENSG00000281501, SELENOF, Z98752.4, STK3, C5orf63, SHPRH, ANKRD13C, PTPN22, UROD, AC016526.4, RAB18, C19orf84, MAD2L2, ENSG00000263307, RXRA,
KLHL9, RBM6, MOCS2-DT, IFT80, PIGO, ZFYVE21, TAF9, PI4K2A, SERPINB8, SMURF2, TDH-AS1, AC012313.9, ATP6V1E1, SUPT5H, WRAP53, ALDH9A1, PTP4A2, MIR7845, BRK1, SNX16, EEIG1, IQGAP1, DEGS1, POLR2C, DESI2,
LRP3, RMDN1, SAP30BP, USP38, BAD, AC124067.1, PMEL, EP400, AC009133.2, DLEU2, ARHGEF2, MLX, SOCS3, MXD4, CYP46A1, BCL2L2, ENSG00000237758, RGP1, MEIG1, NEMP1, AC128709.1, VRK1, MCPH1, RPL27A, ANP32B,
IKBKB-DT, TECPR2, STAM, FUT8, FLCN, COPS6, ATF7IP, ERCC6L2-AS1, SMARCAD1, SPATA1, TRG-AS1, EMILIN2, FAM13A, SNHG25, FBXL4, BCAT1, LHX6, SPART, SPRYD4, SLC49A4, MIR4746, MACIR, PPCS, VCF1, CAPN1,
MTND1P15, RPS15A, AC115618.1, BIN1, UBR5, TRAF7, ENSG00000265313, H2BC8, DSTN, SLC35A3, H3-3A, RNVU1-1, AL161937.1, ASF1A, AP001619.1, MAPK10, ENSG00000214796, LARP4B, ZNF718, TMEM14B-DT, ENSG00000229237, AL355297.2, MAP7D3, AGK-DT, VDAC3,
FBXO42, UBE2R2, CTBP1-AS, SF3A2, DDI2, KAT7, MRM3, ADAMTSL5, ALG8, ITGB1, ZMIZ2, RAB24, SLC2A1-DT, TNFSF9, MIR4470, EXOC6, CPSF2, ENSG00000225850, EXOSC9, ITGAE, TFB1M, GAN, LRCH1, FASTKD4, LINC02863,
XPO7, FASTKD5, GORASP1, LIN28B, EXOG, DOK1, RHPN2, TMA16, ENSG00000225806, LSM1, LOC124904535, SPAG9, LINC01635, AMDHD2, AHI1, ZNF766, MCTP1, MDM2, C17orf58, XIST, ZNF252P, ENSG00000237643, AC005304.1, VIRMA, PHYH,
SULT1A1, NREP, TEX14, SNAI3-AS1, CCDC25, SLC35G1, TMEM138, SCFD2, MRPS10, CBLL1, ENSG00000256514, ING3, TCTA, AC051649.1, ENSG00000258125, DCAF17, KCTD18, SDF2L1, COX5A, EMC10, RPL7P3, RNF32-DT, PSMD14-DT, TWSG1-DT, EFHC1,
PCOLCE2, SAMMSON, CREBRF, ATP6V1C1, CCS, TAF5L, MAPK3, ARK2N, CEPT1, SRSF7, TSPYL2, ENSG00000270069, HCG9, PRRG1, ABCA17P, RPL23A, H4C16, INPP4A, B3GNT2, WDR83OS, RAD21, RAE1, SRSF6, PXMP4, MLLT1,
MRPL49, TAL1, ENSG00000261423, DDX6, VAMP7, WASF2, RNF139, SPA17, SAFB2, ENSG00000281162, MAPK6-DT, H2AC10P, PIK3R5-DT, CSNK1D, MLF1, TAF1B, IDH2, ZNF3, ZNF407, ATN1, MTHFD2L, INTS7, SORD, PCSK4, ENSG00000235013,
CTDSP1, ODR4, PRKD3-DT, MCM3, TMEM126A, COL4A2, DERL1, LSG1, ENSG00000100101, ADRM1, UBE2D1, TTC21A, GRIK1-AS3, SNRNP48, HELZ2, KCTD10, MRPL54, TMEM182, EXOC5, ENSG00000262810, CFAP58-DT, CCDC149, FEZ2, NRDE2, ENSG00000269646,
XRCC6, IMMP1L, CENPL, TRIM68, RPP25L, MIR146B, MAP4, AC004233.2, ENSG00000272647, EPCIP-AS1, LDHB, AC004771.3, LAS1L, SOX18, ENSG00000257921, PUS1, SLC12A6, HSPG2, ROR2, AC092807.3, ENSG00000272459, DCTD, ENSG00000245281, SEPTIN7, NLRP1,
CENPU, MPP3, TGIF2-RAB5IF, ACOX3, MYBL2, MFSD11, TTC9C, CA1, ZNF148, TAF1, ATXN3, ZFYVE9, RPS3A, TPMT, TRA2A, GIT2, SEPTIN7P9, DDX25, HNRNPA2B1, CDRT15P3, ZNF585A, LRRC37A3, FBXO45, ENSG00000166848, MCM5,
GCAT, EIF3J, TOMM22, ACP1, CHTF8, HRH1, HDAC4, ATMIN, KIFBP, FANCB, ZBTB17, NAA10, CLPTM1L, PTBP1, USP5, BICD2, AL592295.4, PDCD10, PEX3, USP34-DT, ENSG00000251396, MDH1, SETDB2, ZNF573, SEC13,
AL022313.2, AKR7A2, DHRS4, PCGF5, RPUSD1, HSD17B4, GRAP2, MTG1, FAT1, ENSG00000278924, AL359397.1, KLHDC4, AQR, CFL1, GEMIN8, CRPPA-AS1, ENSG00000256566, RP9P, MOSMO, IMPA1, ENSG00000244036, CCDC169-SOHLH2, THADA, MAPK8IP3, TOX4,
AGPS-DT, METTL25B, TRMT10C, PCTP, AP1G1, SNORD42B, PLPP5, EEF2, IQUB, KDM5A, GABARAP, ENSG00000249898, NAA50P2, ENSG00000250762, ALKBH7, ZNF501, TCF3, PIGV, ENSG00000269580, GATAD2B, HOMER2, SRP19, LRWD1, IL10RB, CCNA2,
NDUFA2, RSU1, RDH13, ENSG00000159239, TTC19, LYPD5, OTUD6B-AS1, ZFAS1, ME2, CNPY3, GATM, SMU1, CNEP1R1, FAM204A, YIF1B, MAIP1, WDR83, ANK1, CLK2, TMEM41B, LETM1, EXOSC3, CEP350, TWF2-DT, RMND1,
RNU7-18P, NOB1, SP4, BBIP1, BUB3, EMP3, STK36, ENSG00000270673, RNVU1-2A, LINC02843, PAX8-AS1, FAM86JP, MRPS18A, CCNJ, ZWINT, LINC02018, NAA35, MEX3C, BIN3, MLH1, DYRK3-AS1, CETN2, ESYT1, LOC105372321, GATC,
NR2C1, MBD2, GPN3, KIF1B, ERP29, POLR2I, ENSG00000235910, AC008406.3, LYST, R3HDM1, ENSG00000238123, LENG8-AS1, ZNF484, RCSD1, ENSG00000197099, ENSG00000281311, PTPN6, PLOD3, NECAB3, FOXO3, C2orf76, ZSWIM7, ZBTB9, AGPAT2, KGD4,
LCORL, ERICH1, HAX1, CCDC9B, PGAM1, FNBP1L, FASTKD1, ARHGDIA, ID3, RELB, SRGAP1, CRTC3-AS1, PSTPIP2, G6PD, NUDCD2, LINC01585, DNAJC4, BX323046.1, POLR2J, SLC25A6, LOC101928053, TENM2, TMED7-TICAM2, FTSJ3, DCAF15,
UIMC1, ZNF594-DT, DYNLT1, PXYLP1, PROSER2-AS1, ZNF541, GRK6, ENAH, RIN1, TDRD3, USP49, EARS2, GINS4, TM4SF19-AS1, OSBPL9, COPS8-DT, NCOA6, ASB6, ENSG00000280607, METTL17, ENSG00000260157, ENSG00000268173, MANEA, ENSG00000267278, ENSG00000274086
